increased circulating interferon-beta level
Mus musculus, Mouse Genome Informatics, Mammalian Phenotype annotations of single-gene genotypes

increase in the amount in the blood of one of the type I interferons produced by fibroblasts in response to stimulation by live or inactivated virus or by double-stranded RNA with antiviral, antiproliferative, and immunomodulating activity

Identifier: MP:0008575
Synonyms: increased circulating beta-IFN level; increased circulating beta-interferon level; increased circulating IFN-beta level
Parent terms: is a abnormal circulating interferon-beta level; is a increased circulating interferon type I level

Genes whose perturbation gives this phenotype (18):
- Ccdc50 (coiled-coil domain containing 50): Ccdc50<em2Gpt>/Ccdc50<em2Gpt> PMID:34453126
- Ddx46 (DEAD box helicase 46): Ddx46<em1Caox>/Ddx46<+> PMID:28846086
- Irf9 (interferon regulatory factor 9): Irf9<M1Btlr>/Irf9<M1Btlr>; Irf9<M1Btlr>/Irf9<+>
- Lsm3 (LSM3 homolog, U6 small nuclear RNA and mRNA degradation associated): Lsm3<em1Caox>/Lsm3<em1Caox> PMID:29706547
- Marchf2 (membrane associated ring-CH-type finger 2): Marchf2<em1Cnu>/Marchf2<em1Cnu> PMID:32935379
- Marchf5 (membrane associated ring-CH-type finger 5): Marchf5<tm1a(EUCOMM)Wtsi>/Marchf5<+> PMID:26246171
- Mmp9 (matrix metallopeptidase 9): Mmp9<tm1Tvu>/Mmp9<tm1Tvu> PMID:18332263
- Otud1 (OTU domain containing 1): Otud1<em2Gpt>/Otud1<em2Gpt> PMID:32075857
- Rnf115 (ring finger protein 115): Rnf115<em1Gpt>/Rnf115<em1Gpt> PMID:33139700
- Rnf122 (ring finger protein 122): Rnf122<em1Caox>/Rnf122<em1Caox> PMID:27506794
- Snrnp40 (small nuclear ribonucleoprotein 40 (U5)): Snrnp40<em1Btlr>/Snrnp40<swp> PMID:31427773
- Tmem106a (transmembrane protein 106A): Tmem106a<em1Cheyy>/Tmem106a<em1Cheyy> PMID:33006758
- Tmem268 (transmembrane protein 268): Tmem268<em1Cheyy>/Tmem268<em1Cheyy> PMID:38730209
- Trim38 (tripartite motif-containing 38): Trim38<tm1(KOMP)Vlcg>/Trim38<tm1(KOMP)Vlcg> PMID:26392463
- Ube2s (ubiquitin-conjugating enzyme E2S): Ube2s<tm1.1Smoc>/Ube2s<tm1.1Smoc> PMID:32814047
- Usp21 (ubiquitin specific peptidase 21): Usp21<tm1.1Jhy>/Usp21<tm1.1Jhy> PMID:24493797
- Usp49 (ubiquitin specific peptidase 49): Usp49<em1Gpt>/Usp49<em1Gpt> PMID:30943264
- Wwp2 (WW domain containing E3 ubiquitin protein ligase 2): Wwp2<tm1.1Yyiw>/Wwp2<tm1.1Yyiw> PMID:23479606
